Organism: Caenorhabditis elegans
Source: WormEnrichr library GO Biological Process 2018
Set type: genes annotated to a Gene Ontology biological process

Genes (16):
- zipt-2.3 (Zinc transporter ZIP3)
- zipt-15 (Zinc transporter ZIP8)
- zipt-7.2 (Zinc transporter zipt-7.2)
- zipt-2.2 (Zinc transporter ZIP3)
- zipt-11 (Zinc transporter ZIP11)
- zipt-2.1 (Zinc transporter ZIP3)
- zipt-13 (Zrt (ZRT), Irt- (IRT-) like Protein Transporter)
- ttm-1 (Zinc transporter ttm-1)
- cdf-1 (Cation diffusion facilitator family protein 1;Zinc transporter 1)
- zipt-1 (Zrt (ZRT), Irt- (IRT-) like Protein Transporter)
- zipt-2.4 (Zinc transporter ZIP3)
- zipt-3 (Zinc/iron permease)
- zipt-7.1 (Zinc transporter zipt-7.1)
- zipt-17 (Zrt (ZRT), Irt- (IRT-) like Protein Transporter)
- zipt-16 (Zrt (ZRT), Irt- (IRT-) like Protein Transporter)
- cdf-2 (Cation efflux protein cytoplasmic domain-containing protein)

Gene list: zinc II ion transmembrane transport (GO:0071577)
